Sunitinib
Homo sapiens, KEA3, KinomeScan library

Content: kinases bound by a drug in KINOMEscan assays

Kinases bound (14):
CHEK2, PHKG1, PHKG2, BMP2K, CSF1R, RET, VGFR1, KIT, PGFRB, FLT3, PGFRA, STK17A, AXL, VGFR2
